MMAc-SF
Homo sapiens, Harmonizome dataset Sanger Dependency Map Cancer Cell Line Proteomics

Link: https://cellmodelpassports.sanger.ac.uk/passports/SIDM01242
Set type: cell line
Association: gene-cell line associations by differential expression of genes across cell lines
Measurement: protein expression by mass spectrometry

Higher abundance (99):
ABCD1, ACAA1, ACOT7, AP1S2, APOO, ARFGAP1, ARL6IP5, ARSB, ASAH1, ATOX1, ATP6V0A1, ATP6V0D2, ATP6V1B2, ATP6V1C1, ATP6V1G1, B3GAT3, CAMK4, CAPG, CCDC88A, CDK2, CEACAM1, CGGBP1, CHMP2B, CLCN7, CNP,
CTSA, CTSD, DDT, DUSP3, EIF6, EOGT, FAH, FLII, GAPDHS, GCLC, GOLGA4, GSK3A, GSN, GSS, GSTO1, GTF3C4, HABP4, IDH3A, LGALS3, LLPH, LMF2, LRRFIP2, LZTS1, MAFF, MAPK1,
MRPS21, MYH10, MYO5A, NAB2, NNT, OXSR1, PACSIN2, PFKM, PIK3C2A, PLEKHO2, PMEL, PPP1R12BP1, PPP3CA, PTPN11, PYCARD, QDPR, RAB27A, RAB38, RAB5B, RAB9A, RAI1, RPS15, SHMT1, SLC35B2, SLC67A1,
SMARCD3, SNX8, SPAG9, SPG21, SPRYD4, STXBP1, SYNM, TDRD7, TJAP1, TMF1, TOLLIP, TOM1, TPP1, TRIM2, TSFM, UPP1, VAMP4, VAT1, WDFY1, WDR55, WDR6, WDR91, XYLB, ZNF622

Lower abundance (96):
- KHK (ketohexokinase)
- SRP19 (signal recognition particle 19)
- ARL6IP6 (ARF like GTPase 6 interacting protein 6)
- PPL (periplakin)
- CDS2 (CDP-diacylglycerol synthase 2)
- FLNB (filamin B)
- KIF20A (kinesin family member 20A)
- RPP38 (ribonuclease P/MRP subunit p38)
- QSER1 (glutamine and serine rich 1)
- NSUN5 (NOP2/Sun RNA methyltransferase 5)
- DDX50 (DExD-box helicase 50)
- XRN2 (5'-3' exoribonuclease 2)
- PCDHGC3 (protocadherin gamma subfamily C, 3)
- RFC5 (replication factor C subunit 5)
- SIPA1L3 (signal induced proliferation associated 1 like 3)
- SAP130 (Sin3A associated protein 130)
- UBE2B (ubiquitin conjugating enzyme E2 B)
- BCL10 (BCL10 immune signaling adaptor)
- LEMD3 (LEM domain containing 3)
- MCFD2 (multiple coagulation factor deficiency 2, ER cargo receptor complex subunit)
- RFC3 (replication factor C subunit 3)
- RCL1 (RNA terminal phosphate cyclase like 1)
- VPS72 (vacuolar protein sorting 72 homolog)
- MSK32
- INCENP (inner centromere protein)
- HIPK2 (homeodomain interacting protein kinase 2)
- FECH (ferrochelatase)
- U2SURP (U2 snRNP associated SURP domain containing)
- RRP7A (ribosomal RNA processing 7 homolog A)
- NVL (nuclear VCP like)
- CAB39 (calcium binding protein 39)
- UBE2A (ubiquitin conjugating enzyme E2 A)
- NUDT16 (nudix hydrolase 16)
- PAPOLA (poly(A) polymerase alpha)
- SMPD4 (sphingomyelin phosphodiesterase 4)
- PCIF1 (phosphorylated CTD interacting factor 1)
- OTUD4 (OTU deubiquitinase 4)
- RBM42 (RNA binding motif protein 42)
- AIF1L (allograft inflammatory factor 1 like)
- KAT8 (lysine acetyltransferase 8)
- CD55 (CD55 molecule (Cromer blood group))
- PLEKHO1 (pleckstrin homology domain containing O1)
- VIP (vasoactive intestinal peptide)
- CD276 (CD276 molecule)
- CRNKL1 (crooked neck pre-mRNA splicing factor 1)
- COL4A2 (collagen type IV alpha 2 chain)
- IPO8 (importin 8)
- COMMD8 (COMM domain containing 8)
- EP400 (E1A binding protein p400)
- CROCC (ciliary rootlet coiled-coil, rootletin)
- LUC7L (LUC7 like)
- ASNS (asparagine synthetase (glutamine-hydrolyzing))
- TMA16 (translation machinery associated 16 homolog)
- NFYC (nuclear transcription factor Y subunit gamma)
- PTPRA (protein tyrosine phosphatase receptor type A)
- TONSL (tonsoku like, DNA repair protein)
- PPP2R5E (protein phosphatase 2 regulatory subunit B'epsilon)
- CSTF3 (cleavage stimulation factor subunit 3)
- PABPN1 (poly(A) binding protein nuclear 1)
- MED10 (mediator complex subunit 10)
- CREB1 (cAMP responsive element binding protein 1)
- RBM6 (RNA binding motif protein 6)
- EZR (ezrin)
- DNAAF5 (dynein axonemal assembly factor 5)
- NELFA (negative elongation factor complex member A)
- USP13 (ubiquitin specific peptidase 13)
- RBMX2 (RNA binding motif protein X-linked 2)
- CHAF1A (chromatin assembly factor 1 subunit A)
- ISY1 (ISY1 spliceosome associated protein)
- CTCF (CCCTC-binding factor)
- COMMD6 (COMM domain containing 6)
- TAB1 (TGF-beta activated kinase 1 (MAP3K7) binding protein 1)
- PRR36 (proline rich 36)
- PIK3R2 (phosphoinositide-3-kinase regulatory subunit 2)
- NCOR1 (nuclear receptor corepressor 1)
- NIPSNAP3A (nipsnap homolog 3A)
- BAZ1A (bromodomain adjacent to zinc finger domain 1A)
- LOC101929615
- ALG11 (ALG11 alpha-1,2-mannosyltransferase)
- LMNB1 (lamin B1)
- EMID1 (EMI domain containing 1)
- NUP85 (nucleoporin 85)
- SLC25A29 (solute carrier family 25 member 29)
- FZD6 (frizzled class receptor 6)
- AFF2 (ALF transcription elongation factor 2)
- CDC40 (cell division cycle 40)
- MICB (MHC class I polypeptide-related sequence B)
- TUSC2 (tumor suppressor 2, mitochondrial calcium regulator)
- NUP54 (nucleoporin 54)
- PRKD2 (protein kinase D2)
- CHTF8 (chromosome transmission fidelity factor 8)
- PIK3C2B (phosphatidylinositol-4-phosphate 3-kinase catalytic subunit type 2 beta)
- ITGB8 (integrin subunit beta 8)
- BZW1 (basic leucine zipper and W2 domains 1)
- PUM3 (pumilio RNA binding family member 3)
- CDCA8 (cell division cycle associated 8)
